# DSIF complex

Organism: Homo sapiens
Source: Gene Ontology annotations
Aspect: cellular component
Evidence codes: IBA biological aspect of ancestor; IDA direct assay; IPI physical interaction

A heterodimeric protein complex formed of Spt4 and Spt5 proteins which is expressed in eukaryotes from yeast to man. DSIF is an inhibitory elongation factor that promotes RNA polymerase II transcriptional pausing, but can also stimulate transcriptional elongation under certain conditions, and may play a role in RNA processing via its physical association with mRNA capping enzymes.

Genes annotated directly (2):
- SUPT4H1 (SPT4 homolog, DSIF elongation factor subunit): part of, IPI PMID:19860741; IDA PMID:9450929; IBA
- SUPT5H (SPT5 homolog, DSIF elongation factor subunit): part of, IPI PMID:19860741; IDA PMID:9450929; IBA

Identifier: GO:0032044
Synonyms: 5,6-Dichloro-1-beta-D-ribofuranosylbenzimidazole sensitivity inducing factor complex; DRB sensitivity inducing factor complex; Spt4-Spt5 complex; Spt5-Spt4 complex
Parent terms: is a transcription elongation factor complex
